Organism: Xenopus tropicalis
Source: Gene Ontology annotations
Aspect: molecular function
Evidence codes: IBA biological aspect of ancestor; IEA electronic annotation

Genes annotated directly (1):
- otc: enables, IEA; IBA

GO term: ornithine carbamoyltransferase activity
Catalysis of the reaction: carbamoyl phosphate + L-ornithine = phosphate + L-citrulline.
Identifier: GO:0004585
Parent terms: is a carboxyl- or carbamoyltransferase activity
